Organism: Xenopus tropicalis
Source: Alliance of Genome Resources disease annotations
Evidence codes: IEA electronic annotation

Associated genes (1):
- b3galt6 (Beta-1,3-galactosyltransferase 6): implicated via orthology, IEA based on B3GALT6 (Hsa)

Disease: spondyloepimetaphyseal dysplasia with joint laxity type 1
A spondyloepimetaphyseal dysplasia with joint laxity characterized by vertebral abnormalities and ligamentous laxity that result in spinal misalignment and progressive severe kyphoscoliosis, thoracic asymmetry, and respiratory compromise that has material basis in homozygous or compound heterozygous mutation in the B3GALT6 gene on chromosome 1p36.33.
Identifier: DOID:0112198
Synonyms: SEMDJL1; spondyloepimetaphyseal dysplasia with joint laxity type 1, with or without fractures
Parent terms: is a autosomal recessive disease; is a spondyloepimetaphyseal dysplasia with joint laxity
